desmosome organization
Rattus norvegicus, Gene Ontology annotations

A process that is carried out at the cellular level which results in the assembly, arrangement of constituent parts, or disassembly of a desmosome. A desmosome is a patch-like intercellular junction found in vertebrate tissues, consisting of parallel zones of two cell membranes, separated by an space of 25-35 nm, and having dense fibrillar plaques in the subjacent cytoplasm.

Identifier: GO:0002934
Parent terms: is a cell-cell junction organization
Child terms with annotated genes: desmosome assembly (8); desmosome maintenance (3); desmosome disassembly (1)
Aspect: biological process
Evidence codes: IBA biological aspect of ancestor; IEA electronic annotation; ISO sequence orthology; ISS sequence or structural similarity

Genes annotated directly (4):
- Dsg2 (desmoglein 2): involved in, ISO
- Dsp (desmoplakin): acts upstream of or within, ISO | involved in, ISS; IEA; ISO
- Pkp2 (plakophilin 2): involved in, IBA
- Pkp3 (plakophilin 3): involved in, ISO

Genes annotated directly: acts upstream of or within, ISO (4):
- Grhl1 (grainyhead-like transcription factor 1)
- Kprp (keratinocyte proline-rich protein)
- Nectin1 (nectin cell adhesion molecule 1)
- Perp (p53 apoptosis effector related to PMP22)

Further genes annotated to more specific terms (7):
Cdh1, Dsc1, Dsg3, Jup, Pkp1, Prkca, Snai2
